Gene list: BIOCARTA_MCM_PATHWAY
Species: Homo sapiens
Database: MSigDB 2026.2.Hs, BioCarta pathways
Description: CDK Regulation of DNA Replication. Initiation of DNA replication in eukaryotes is a highly conserved, multi-step process (replication licensing) designed to restrict initiation events to once per replication origin per S phase. Its control has been uncovered by the discovery of the cyclin dependent kinases (CDKs) as master regulators of the cell cycle and the initiator proteins of DNA replication, such as the Origin Recognition Complex (ORC), Cdc6/18, Cdt1 and the mini-chromosome maintenance complex (Mcm). The proteins and the sequence of events involved in this process are conserved throughout the eukaryotic kingdom. First, the ORC comprised of six proteins binds to replication origins in the chromosomal DNA. At the end of mitosis, ORC, Cdc6/18 and Cdt1 assist the binding of Mcm proteins 27 to chromatin, and chromatin becomes licensed for replication. The activated Mcm complex functions as a replicating helicase and moves along with the replication fork to bring the origins to the unlicensed state. The cycling of CDK activity in the cell cycle regulates the two states of replication origins, the licensed state in G1-phase and the unlicensed state for the rest of the cell cycle. The restriction on licensing is relieved when CDK falls off at the completion of mitosis to allow a new round of replication.

Members (18):
- MCM4 (minichromosome maintenance complex component 4)
- CDKN1B (cyclin dependent kinase inhibitor 1B)
- MCM2 (minichromosome maintenance complex component 2)
- CDT1 (chromatin licensing and DNA replication factor 1)
- CDK2 (cyclin dependent kinase 2)
- ORC6 (origin recognition complex subunit 6)
- ORC3 (origin recognition complex subunit 3)
- ORC5 (origin recognition complex subunit 5)
- CCNE1 (cyclin E1)
- ORC1 (origin recognition complex subunit 1)
- ORC4 (origin recognition complex subunit 4)
- ORC2 (origin recognition complex subunit 2)
- CDC6 (cell division cycle 6)
- MCM6 (minichromosome maintenance complex component 6)
- MCM5 (minichromosome maintenance complex component 5)
- MCM7 (minichromosome maintenance complex component 7)
- KITLG (KIT ligand)
- MCM3 (minichromosome maintenance complex component 3)
